GO term: protein kinase A binding
Species: Homo sapiens
Database: Gene Ontology annotations
Description: Binding to a protein kinase A.
Identifier: GO:0051018
Synonyms: PKA binding
Parent terms: is a protein binding
Child terms with annotated genes: protein kinase A catalytic subunit binding (13); protein kinase A regulatory subunit binding (24)
Aspect: molecular function
Evidence codes: IBA biological aspect of ancestor; IDA direct assay; IEA electronic annotation; IPI physical interaction; ISS sequence or structural similarity; NAS non-traceable author statement; TAS traceable author statement

Genes annotated directly (26):
- AKAIN1 (A-kinase anchor inhibitor 1): enables, IDA PMID:25653177; IEA
- AKAP10 (A-kinase anchoring protein 10): enables, IPI with PRKAR1A PMID:25097019; IPI with PRKAR2A PMID:25097019; IEA
- AKAP11 (A-kinase anchoring protein 11): enables, TAS PMID:10209101; IBA
- AKAP12 (A-kinase anchoring protein 12): enables, TAS PMID:10858453; IEA
- AKAP13 (A-kinase anchoring protein 13): enables, IDA PMID:11546812
- AKAP17A (A-kinase anchoring protein 17A): enables, IDA PMID:19840947; IBA
- AKAP3 (A-kinase anchoring protein 3): enables, TAS PMID:10319321; IBA; IEA
- AKAP4 (A-kinase anchoring protein 4): enables, TAS PMID:9822690; ISS; IBA; IEA
- AKAP5 (A-kinase anchoring protein 5): enables, TAS PMID:1512224
- AKAP6 (A-kinase anchoring protein 6): enables, NAS PMID:10413680; TAS PMID:10830164; IEA
- AKAP7 (A-kinase anchoring protein 7): enables, TAS PMID:10613906; IDA PMID:9545239; IDA PMID:10613906; IPI with PRKAR1A PMID:25097019; 2 more
- CRYBG3 (crystallin beta-gamma domain containing 3): enables, IPI with PRKAR2A PMID:25097019
- DACT1 (dishevelled binding antagonist of beta catenin 1): enables, IDA PMID:21262972; IEA
- DACT2 (dishevelled binding antagonist of beta catenin 2): enables, ISS; IEA
- DACT3 (dishevelled binding antagonist of beta catenin 3): enables, ISS; IEA
- EZR (ezrin): enables, IPI with PRKAR1A PMID:25097019; IPI with PRKAR2A PMID:25097019
- GRIA1 (glutamate ionotropic receptor AMPA type subunit 1): enables, IEA
- GSKIP (GSK3B interacting protein): enables, IPI with PRKAR2A, PRKAR2B PMID:20007971; IPI with PRKAR2A, PRKAR2B PMID:25920809; IBA
- LRRK2 (leucine rich repeat kinase 2): enables, IPI with UniProtKB:P31324 PMID:24464040; IEA
- MYRIP (myosin VIIA and Rab interacting protein): enables, IEA
- RARA (retinoic acid receptor alpha): enables, IDA PMID:20215566
- RDX (radixin): enables, ISS (occurs in thyroid follicular cell); IEA
- RPS3 (ribosomal protein S3): enables, IPI with NME1 PMID:16814409
- SPHKAP (SPHK1 interactor, AKAP domain containing): enables, IDA PMID:20394097; IBA
- WASF1 (WASP family member 1): enables, IPI with PRKAR2A PMID:25097019
- WASF2 (WASP family member 2): enables, IPI with PRKAR2A PMID:25097019

Further genes annotated to more specific terms (26):
GSK3A, AKAP9, PRKAR1B, PKIA, GSK3B, AKAP8L, PRKACA, ARFGEF1, TDRD10, PRKAR1A, AKAP1, AKAP8, SOX9, WASF3, PRKAR2B, ARFGEF2, RYR2, KCNQ1, SMO, AKAP14, CSK, PRRC1, ACBD3, AKAP19, PRKAR2A,
SPATC1L
